microRNA set: Atp6ap2
Species: Mus musculus
Database: miEAA, miRTarBase mature

microRNAs (3):
mmu-miR-682, mmu-miR-340-5p, mmu-miR-19b-3p
